# PMC6978517-41467 2019 14262 MOESM4 ESM.xls-Up-regulated genes-Unnamed 9

Organism: Homo sapiens
Source: Enrichr library Rummagene signatures
Set type: gene sets mined from supplementary tables of open-access papers
Resource: https://rummagene.com/

Labelled up (712):
MIGA1, ZNF341, MAFF, UNC13B, ATP2A1, FAM20B, TNFRSF10B, C8orf44-SGK3, ADAM19, TMEM38A, RPS19, OFD1, BTAF1, FIP1L1, FST, TRIM41, PSME3IP1, ATF3, JAK3, TFAP2A, TSPYL1, IL1R1, SPTSSB, NR2C1, DECR2,
FCHO2, MAST4, POLG2, GNAS, TARBP1, RPS13, SRPK1, NLRP1, EP400, NUDT3, DTNB, ICAM5, RACK1, ZNF354A, LSM11, CFB, SLC25A29, CLDND1, POLR3GL, OSMR, ABCB7, CBLC, GSK3B, DIP2A, JARID2,
ZMIZ2, IL13RA1, KIAA1191, GADD45A, CNTNAP1, GK5, POLG, PCGF1, RPS27, PHYKPL, TIMM50, PROSER2, MCOLN2, CELSR2, RNF216, ZIC5, KLHL29, SELENOW, PRPF39, TGFBR3L, ZC3H11A, AP3M2, N4BP3, PGM3, NIPSNAP3A,
OCRL, SPSB3, MIA3, RRAS, TOMM70, CCDC25, FKTN, SERPINB8, BUD23, B4GALT6, SGMS2, COQ8A, CCDC28B, GUCA1B, RICTOR, MACROD1, PRKAA2, CLIC4, H6PD, LONRF1, ALKBH6, MOSPD2, POLD4, PHKA2, B4GALT3,
GLMN, RPS3A, PFKFB2, PPP1R3E, ARTN, TMEM63B, FGFR1OP2, MYL12B, BHLHE41, IRS2, TGIF1, SLC29A2, KLHL15, MYL12A, ADA, SCRN2, HBP1, ARFGEF3, PPM1A, RPS6, GLDN, ZNF558, TMEM168, RSPH3, NANP,
ZFP36, AMY1C, RPL28, OSER1, RPL13A, KDM6B, CENPC, ASNS, CORO6, AIG1, NPDC1, RPL18, GLUD1, RPS14, NR4A1, RASAL2, LRRC14, ZSCAN30, OGT, SLC6A6, OGDH, MYO6, ID3, KMT5B, KLC1,
RPS27A, MAP7D3, RHBDF2, TNFRSF10D, FBXL2, AREG, TSTD1, ANKRD9, NEURL1, HOOK1, HIVEP2, GATD1, PGGHG, TNFRSF10A, TAF4B, CCNT1, CXCL3, DNM1, INPP5E, DIS3, TMEM192, MYPN, PTP4A1, ST3GAL3, ECHDC2,
SGPP2, RMND5B, NIPA1, BSPRY, OPLAH, AASS, ARHGEF28, TRPC1, RPL7A, PCID2, GPR63, CYP1B1, ARL4C, C1GALT1C1, ZYX, HLTF, PCED1A, RPL39, SAMD4A, TTLL3, PLEKHH1, F3, FAS, ZNF692, CAPN12,
PRX, IFFO2, KRT81, ETS1, FCHSD2, RPL12, RPS25, RIPK2, PIGL, RPL26L1, SEMA4B, RPL37, BBC3, PLA2G12A, WDFY2, TIAL1, NIPAL2, SLC2A6, CHCHD6, SENP5, ATXN7L2, DOCK6, POMGNT1, SCML2, FOXN2,
CFAP53, MORN4, FAM229A, TMEM44, RPL18A, DUSP3, LYPD6B, EFEMP2, PPP2R2C, MAL2, MSMO1, URI1, LTB, BTG1, RNPC3, MLLT6, SMTN, AMY1B, KDM5C, FAM169A, ALDH5A1, HSD11B2, MOGS, TMEM200B, HYI,
CXCL1, RBL2, RPS18, PLEKHA6, CLDN12, BIVM, AMY1A, AMY2A, RASA2, SESN1, RHOT2, LRIG2, CSF1, SH3D19, SIGIRR, GCFC2, MIPOL1, AZIN1, PANK4, RGL3, DNAAF9, KREMEN2, LARGE2, RUFY3, RPL11,
RPS24, PDCD11, ADAT2, KANK3, TMEM167B, MAST2, GPR107, CCDC146, SRRM2, ELP1, ITSN2, JUNB, ATP11B, PTPDC1, SGK3, ERO1B, WHRN, SALL4, LENG8, AASDH, ZNF839, CRELD1, DMKN, UBA6, MAP3K5,
DNAH1, KLC4, PIAS3, SPCS3, TDRD3, RPS16, SLC75A1, ADAMTSL4, KLF12, RPL13, STXBP1, SIKE1, WRAP73, RPS21, HSD17B8, HMGXB3, TMEM41B, CHRNB1, NCBP2, AHI1, ZIC2, KCTD12, NEK6, BTG3, TPTEP2-CSNK1E,
TPCN1, PCCB, CALCOCO1, SUSD3, ZMAT3, GPBP1L1, MOAP1, GCA, LRRC75B, DGKD, LRRC8E, RPL30, TRMT11, BAX, ST6GALNAC6, TNFAIP3, CDK18, OBSCN, PACS2, GLUD2, NUMBL, CBFA2T2, HSPA4L, NDUFV2, NFKBID,
PLAU, ARG2, SKIC3, WRN, CELSR3, ALCAM, MTERF2, NOP53, BCAM, CLCC1, TRAF3, DGKE, COCH, PAN2, LIG4, CAD, PPM1J, SSH1, SMAD9, CRTC1, ECI2, C1S, PARM1, WDR27, PDE4DIP,
VAMP2, TAF7, DNPH1, ZDHHC23, ADAM11, MYBBP1A, BTC, BLTP3A, ASB1, NDEL1, CCDC78, CSNK1E, YPEL5, NEDD4, QPCTL, NDUFAF3, RPS15, LRP8, EIF3K, SUGP2, IL4R, INTS6, LIG3, MICAL2, NME3,
GTPBP1, NT5M, FAM193B, RPL22, RND3, MTMR3, ATP6V0A2, MDM4, HMGCS1, HINT3, SLC4A7, CTC1, GSTM2, LARP1B, DHPS, DDIT3, AKT2, BRSK1, PTAR1, GFOD1, POLR3G, FNIP1, GOT1, EDEM1, OGDHL,
CFLAR, SACS, FRA10AC1, CLDN7, MZF1, MYH3, KDM7A, ZNF557, CDC42BPB, RPS29, KLHL9, LYST, PHF7, USP45, CNOT6L, RRAGD, KBTBD11, DHTKD1, TGFB2, NIPSNAP3B, IL27RA, ZNF76, PNN, ZNF585B, KHNYN,
KLHL8, P4HTM, ATG16L2, PHF10, AMT, ULK2, GDI1, DNAJC25, EIF3M, ATP6V0A1, THBS3, SOCS4, UGCG, ENTPD4, CPNE7, LTBP4, SREBF2, DNHD1, EIF3D, PIP5KL1, NDUFS2, SHC2, PRDM15, PTOV1, CARD10,
GABPB2, EGR1, HACL1, STK3, PTPN21, DOCK9, PISD, ATP13A3, TMEM8B, NOTCH2, BEND7, HOXB8, LACC1, URGCP, TFCP2L1, KYAT3, ZNF516, MOV10, FLYWCH1, FGFBP1, CRAMP1, NRBP2, AMN1, ECI1, MUS81,
MAN2A2, LZTS3, NKTR, PNISR, RPL23, DRAM2, AFAP1L1, RPS8, CLN8, GDF15, RPS11, BTBD19, TMCO6, AMY2B, HAGHL, FUBP1, ZNF585A, RPS7, RESF1, RXRB, SMARCC2, NFKB2, LHPP, UNKL, RPL29,
TRAF5, CCNL2, PPP1R15A, EML2, RIN1, COPG2, BMP2K, DLG1, CRACR2B, VWDE, ADCY3, TSPYL6, MFNG, ACADVL, SLC39A10, RCCD1, GADD45B, CXCL2, OGA, DCST2, RELB, DFFA, FTL, PEX5, SPTBN2,
USP53, OLFM2, IRF2BP2, TSPYL2, TRIM8, SLC25A35, MEGF6, MSS51, KLHL36, PRRC2A, GRB7, PNRC1, ZP3, KDSR, ACBD4, ATR, HDAC9, ABCA2, SRSF5, TAPBP, ZNF354B, DNAJC25-GNG10, LIN7C, RILPL1, IGIP,
GBA2, PATJ, SPRY2, ANKRD29, MINAR1, RPL14, SEC23A, GPLD1, RPL24, FAHD2B, IVNS1ABP, RBSN, EFNA5, CAPRIN2, WNT2B, RPL5, GNPNAT1, ABHD10, IL20RA, NIT2, NCBP2L, FBXO44, SYCP2L, OSGIN2, RPL32,
OVGP1, GPR180, SFN, PRKD3, NDUFAF7, DUSP6, ANKRA2, ATP9A, MAP3K10, PDIA5, DUSP16, HERC4, DDHD2, ABCC3, BCAR3, PDE8A, IRF6, RPL35A, ASPHD1, TTC17, WDR11, LPAR1, AFDN, BAIAP3, FAHD2A,
GCDH, HEXB, FGD6, UGGT2, IER2, BHLHE40, CCDC9, PLK2, FAM50A, PYGL, FTCD, UBA2, PTP4A3, WDR5B, ZDBF2, POU6F1, PPP1R35, ACSS2, ERRFI1, PLK3, RDH11, RBM25, TRAPPC6B, PLPP5, RUBCN,
GPATCH2L, GLO1, TNFRSF10C, DHODH, RPL26, ACTA2, SLC9B2, GRHL1, HAS3, NTN5, DELE1, STAT5B, ENTR1, XPOT, GABBR1, GGA1, ASIC3, HAP1, AKAP8L, TMEM68, UAP1, ZC3H6, TBC1D25, ICA1, CEBPG,
HNRNPU, EHBP1, RNF215, FXR2, CHTF18, POPDC3, TMEM91, PSMG4, RMP64, CCNB1IP1, MYOM1, GSTM4, AHCYL1, KLF11, SLC4A3, KLF9, DRAM1, ZC3H11B, ARRDC4, CBX7, ZDHHC2, RHOBTB1, RPS6KL1, SEC14L2, MGST1,
SLC30A7, PLCG1, SQLE, TSTD2, RPL36, FNBP4, JUN, STRN3, EPOR, STARD4, NELFE, ELK4

Study: PMC6978517
